HTATSF1 (Homo sapiens): relations recorded in curated interaction databases

HTATSF1 interacts with ACTC1 (BioGRID) [PMID 30890647]; AGO4 (BioGRID) [PMID 33961781]; AP3D1 (BioGRID) [PMID 22939629, 35831314]; APBB1 (BioGRID) [PMID 16055720]; ARAF (BioGRID) [PMID 29777862]; ARHGAP24 (BioGRID) [PMID 36168627]; ARRB2 (IntAct/BioGRID) [PMID 17620599]; ATL3 (BioGRID) [PMID 35831314]; BCLAF1 (BioGRID) [PMID 35831314]; BRD4 (BioGRID) [PMID 32416067, 35987950]; CBX3 (BioGRID) [PMID 34079125]; CCNF (BioGRID) [PMID 36114006]; CCNT1 (BioGRID) [PMID 11780068]; CCP110 (IntAct) [PMID 18694559]; CD2BP2 (BioGRID) [PMID 28561026]; CDK9 (BioGRID/HPRD) [PMID 9649438, 35831314]; CEP128 (IntAct/BioGRID) [PMID 26638075]; CFTR (IntAct) [PMID 36012204]; CHD3 (BioGRID) [PMID 28977666]; CHD4 (BioGRID) [PMID 28977666]; CLK1 (BioGRID) [PMID 26167880]; COIL (BioGRID) [PMID 34079125]; COPS5 (BioGRID) [PMID 31950832]; CSNK1A1 (IntAct/BioGRID) [PMID 32707033]; CSNK1G2 (IntAct/BioGRID) [PMID 32707033].
HTATSF1 interacts with CSNK2A1 (IntAct/BioGRID) [PMID 22113938]; CUL3 (IntAct/BioGRID) [PMID 21145461]; DDX41 (IntAct) [PMID 25920683]; DNAJC17 (BioGRID) [PMID 33957083]; DNAJC2 (BioGRID) [PMID 33957083]; DYNC1H1 (BioGRID) [PMID 22939629]; DYRK2 (IntAct/BioGRID) [PMID 32707033]; EEF1D (IntAct) [PMID 20195357]; EFTUD2 (BioGRID) [PMID 28515276]; EGFR (BioGRID) [PMID 28065597]; ERCC6 (BioGRID) [PMID 31722399]; ESF1 (BioGRID) [PMID 35831314]; ESR2 (IntAct/BioGRID) [PMID 21182203, 29509190]; EWSR1 (BioGRID) [PMID 24999758]; EZH2 (BioGRID) [PMID 27634302]; FEZ1 (IntAct/BioGRID/HPRD) [PMID 16169070]; FHIP1B (IntAct) [PMID 34882091]; FLYWCH1 (IntAct/BioGRID) [PMID 26496610]; FYTTD1 (BioGRID) [PMID 19836239]; GTF2F2 (BioGRID/HPRD) [PMID 10454543]; H2AX (BioGRID) [PMID 28242625]; H3C13 (BioGRID) [PMID 29104064]; H3C14 (BioGRID) [PMID 29104064]; H3C15 (BioGRID) [PMID 29104064]; H4C1 (BioGRID) [PMID 30804502].
HTATSF1 interacts with H4C11 (BioGRID) [PMID 30804502]; H4C12 (BioGRID) [PMID 30804502]; H4C13 (BioGRID) [PMID 30804502]; H4C14 (BioGRID) [PMID 30804502]; H4C15 (BioGRID) [PMID 30804502]; H4C16 (BioGRID) [PMID 30804502]; H4C2 (BioGRID) [PMID 30804502]; H4C3 (BioGRID) [PMID 30804502]; H4C4 (BioGRID) [PMID 30804502]; H4C5 (BioGRID) [PMID 30804502]; H4C6 (BioGRID) [PMID 30804502]; H4C8 (BioGRID) [PMID 30804502]; H4C9 (BioGRID) [PMID 30804502]; HDAC6 (BioGRID) [PMID 21220424]; HDGFL2 (BioGRID) [PMID 35831314]; HEXIM1 (BioGRID) [PMID 29845934]; HSPA8 (BioGRID) [PMID 32687490]; ITFG1 (BioGRID) [PMID 25437307]; IWS1 (BioGRID) [PMID 35831314]; KATNAL2 (BioGRID) [PMID 22939629]; LARP7 (BioGRID) [PMID 29845934]; LRRK2 (IntAct/BioGRID) [PMID 31046837]; MAP1LC3A (IntAct/BioGRID) [PMID 35044719]; MAPT (IntAct) [PMID 35063084]; MED17 (BioGRID) [PMID 33961781].
HTATSF1 interacts with METTL3 (IntAct/BioGRID) [PMID 29507755]; MLLT1 (BioGRID) [PMID 35831314]; NAA40 (BioGRID) [PMID 33916271]; NAF1 (BioGRID) [PMID 22939629]; NCBP2 (IntAct) [PMID 32960270]; NCL (BioGRID/HPRD) [PMID 10393184, 35831314]; NGEF (BioGRID) [PMID 33961781]; NIBAN2 (BioGRID) [PMID 22939629]; NOLC1 (BioGRID) [PMID 35831314]; NOTCH1 (IntAct/BioGRID) [PMID 23022380]; NTRK1 (BioGRID) [PMID 25921289]; NUP50 (BioGRID) [PMID 34079125]; PAF1 (BioGRID) [PMID 35831314]; PAK4 (IntAct) [PMID 29100370]; PBXIP1 (BioGRID) [PMID 33961781]; PELP1 (BioGRID) [PMID 26344197]; PGK1 (BioGRID) [PMID 22939629]; PHF5A (BioGRID) [PMID 33961781]; PINK1 (BioGRID) [PMID 31300519]; PIP5K1A (BioGRID) [PMID 26186194]; POLR2A (BioGRID/HPRD) [PMID 10393184, 10454543, 35831314]; POLR2E (BioGRID) [PMID 22863883]; POLR2F (HPRD) [PMID 10393184]; POP1 (BioGRID) [PMID 22939629]; PRKN (BioGRID) [PMID 35987950].
HTATSF1 interacts with PTBP1 (BioGRID) [PMID 22939629]; PYHIN1 (IntAct/BioGRID) [PMID 25665578, 28077445]; RBM7 (IntAct/BioGRID) [PMID 26186194, 28514442, 33961781]; RCHY1 (BioGRID) [PMID 34091597]; REST (BioGRID) [PMID 27976729]; RIN3 (IntAct/BioGRID) [PMID 32552912]; RNF185 (BioGRID) [PMID 32738194]; RNF25 (BioGRID) [PMID 33961781]; RPL5 (BioGRID) [PMID 35831314]; RRP15 (BioGRID) [PMID 35831314]; SEC61B (BioGRID) [PMID 35271311]; SF3A1 (BioGRID) [PMID 35271311]; SF3A2 (IntAct/BioGRID/HPRD) [PMID 9710584, 17332742, 35271311]; SF3B1 (IntAct/BioGRID) [PMID 30567737, 35271311]; SF3B2 (BioGRID) [PMID 35271311]; SF3B6 (BioGRID) [PMID 35271311]; SFPQ (BioGRID) [PMID 22939629]; SLU7 (BioGRID) [PMID 33961781]; SMC5 (IntAct) [PMID 36373674]; SNRNP40 (BioGRID) [PMID 37689310]; SNRNP70 (BioGRID/HPRD) [PMID 11780068, 29802200]; SNRPA1 (IntAct/BioGRID) [PMID 26186194, 28514442, 33961781]; SNRPB (IntAct/BioGRID) [PMID 17353931, 33961781, 35271311]; SNRPB2 (BioGRID/HPRD) [PMID 11780068, 33961781, 35271311]; SNRPD2 (BioGRID) [PMID 26344197, 35271311].
HTATSF1 interacts with SNRPE (IntAct/BioGRID) [PMID 28514442, 33961781]; SNRPF (IntAct/BioGRID) [PMID 28514442, 33961781, 35271311]; SNRPG (BioGRID) [PMID 28514442, 33961781]; SNRPGP15 (IntAct) [PMID 28514442]; SNRPN (IntAct/BioGRID) [PMID 17353931, 28514442, 33961781]; SNW1 (IntAct) [PMID 20467437]; SNX27 (BioGRID) [PMID 34315543]; SRP9 (BioGRID) [PMID 35271311]; SRPK2 (BioGRID) [PMID 26167880]; SRRM1 (BioGRID) [PMID 22939629]; SRSF4 (IntAct/BioGRID) [PMID 22365833]; STK11 (BioGRID) [PMID 33961781]; SUPT4H1 (HPRD) [PMID 10454543]; SUPT5H (BioGRID/HPRD) [PMID 10393184, 10454543, 35831314]; SUZ12 (BioGRID) [PMID 27634302]; TAF15 (BioGRID) [PMID 29884807]; TCEANC2 (IntAct/BioGRID) [PMID 28514442, 33961781]; TCOF1 (BioGRID) [PMID 35831314]; TERF2IP (BioGRID) [PMID 34079125]; TIPARP (BioGRID) [PMID 35439318]; TP53 (BioGRID) [PMID 32807901]; TRIM28 (BioGRID) [PMID 29955894]; TRIM67 (BioGRID) [PMID 36215168]; UBE2M (BioGRID) [PMID 28581483]; VIRMA (BioGRID) [PMID 29507755].
HTATSF1 interacts with WBP4 (IntAct/BioGRID) [PMID 16055720]; ZNF512B (BIND/IntAct/BioGRID) [PMID 15231748]; ZRANB1 (BioGRID) [PMID 35944360].
HTATSF1 is in a complex with ACIN1 (CORUM) [PMID 12226669]; ALYREF (CORUM) [PMID 12226669]; AQR (CORUM) [PMID 12226669]; BCAS2 (CORUM) [PMID 12226669]; BUD13 (IntAct/CORUM) [PMID 12226669, 14681455, 30765414, 31744343]; BUD31 (CORUM) [PMID 12226669]; CACTIN (CORUM) [PMID 12226669]; CD2BP2 (CORUM) [PMID 12226669]; CDC40 (CORUM) [PMID 12226669]; CDC5L (CORUM) [PMID 12226669]; CDK12 (CORUM) [PMID 12226669]; CDK9 (CORUM) [PMID 10393184]; CFAP20 (CORUM) [PMID 12226669]; CIRBP (CORUM) [PMID 12226669]; CPSF6 (CORUM) [PMID 12226669]; CRNKL1 (CORUM) [PMID 12226669]; CTNNBL1 (CORUM) [PMID 12226669]; CWC15 (CORUM) [PMID 12226669]; CWC22 (CORUM) [PMID 12226669]; DDX17 (CORUM) [PMID 12226669]; DDX23 (CORUM) [PMID 12226669]; DDX39B (CORUM) [PMID 12226669]; DDX3X (CORUM) [PMID 12226669]; DDX41 (CORUM) [PMID 12226669]; DDX46 (IntAct/CORUM) [PMID 12226669, 14681455, 30765414, 31744343].
HTATSF1 is in a complex with DDX5 (CORUM) [PMID 12226669]; DHX15 (CORUM) [PMID 12226669]; DHX16 (CORUM) [PMID 12226669]; DHX38 (CORUM) [PMID 12226669]; DHX8 (CORUM) [PMID 12226669]; DHX9 (CORUM) [PMID 12226669]; DNAJC8 (CORUM) [PMID 12226669]; EFTUD2 (CORUM) [PMID 12226669]; EIF4A3 (CORUM) [PMID 12226669]; ESS2 (CORUM) [PMID 12226669]; IGF2BP3 (CORUM) [PMID 12226669]; IK (CORUM) [PMID 12226669]; ISY1 (CORUM) [PMID 12226669]; LSM2 (CORUM) [PMID 12226669]; LSM3 (CORUM) [PMID 12226669]; LSM4 (CORUM) [PMID 12226669]; LSM6 (CORUM) [PMID 12226669]; LSM7 (CORUM) [PMID 12226669]; LUC7L3 (CORUM) [PMID 12226669]; MAGOH (CORUM) [PMID 12226669]; MFAP1 (CORUM) [PMID 12226669]; MOV10 (CORUM) [PMID 12226669]; MTREX (CORUM) [PMID 12226669]; NCBP1 (CORUM) [PMID 12226669]; NCBP2 (CORUM) [PMID 12226669].
HTATSF1 is in a complex with NCL (CORUM) [PMID 10393184]; NUDT21 (CORUM) [PMID 12226669]; PABPC1 (CORUM) [PMID 12226669]; PAXBP1 (CORUM) [PMID 12226669]; PHF5A (IntAct) [PMID 14681455, 30765414, 31744343]; PLRG1 (CORUM) [PMID 12226669]; POLR2A (CORUM) [PMID 10393184]; PPIE (CORUM) [PMID 12226669]; PPIH (CORUM) [PMID 12226669]; PPIL1 (CORUM) [PMID 12226669]; PPIL2 (CORUM) [PMID 12226669]; PPIL3 (CORUM) [PMID 12226669]; PPM1G (CORUM) [PMID 12226669]; PPWD1 (CORUM) [PMID 12226669]; PRP4K (CORUM) [PMID 12226669]; PRPF18 (CORUM) [PMID 12226669]; PRPF19 (CORUM) [PMID 12226669]; PRPF3 (CORUM) [PMID 12226669]; PRPF31 (CORUM) [PMID 12226669]; PRPF4 (CORUM) [PMID 12226669]; PRPF40A (CORUM) [PMID 12226669]; PRPF6 (CORUM) [PMID 12226669]; PRPF8 (CORUM) [PMID 12226669]; PUF60 (CORUM) [PMID 12226669]; RBM15 (CORUM) [PMID 12226669].
HTATSF1 is in a complex with RBM17 (CORUM) [PMID 12226669]; RBM22 (CORUM) [PMID 12226669]; RBM25 (CORUM) [PMID 12226669]; RBM39 (CORUM) [PMID 12226669]; RBM8A (CORUM) [PMID 12226669]; RBMX2 (IntAct) [PMID 14681455, 30765414, 31744343]; RNPS1 (CORUM) [PMID 12226669]; SART1 (CORUM) [PMID 12226669]; SF1 (CORUM) [PMID 12226669]; SF3A1 (IntAct/CORUM) [PMID 12226669, 14681455, 30765414, 31744343]; SF3A2 (IntAct/CORUM) [PMID 12226669, 14681455, 30765414, 31744343]; SF3A3 (IntAct/CORUM) [PMID 12226669, 14681455, 30765414, 31744343]; SF3B1 (IntAct/CORUM) [PMID 12226669, 14681455, 30765414, 31744343]; SF3B2 (IntAct/CORUM) [PMID 12226669, 14681455, 30765414, 31744343]; SF3B3 (IntAct/CORUM) [PMID 12226669, 14681455, 30765414, 31744343]; SF3B4 (IntAct/CORUM) [PMID 12226669, 14681455, 30765414, 31744343]; SF3B5 (IntAct) [PMID 14681455, 30765414, 31744343]; SF3B6 (IntAct/CORUM) [PMID 12226669, 14681455, 30765414, 31744343]; SLU7 (CORUM) [PMID 12226669]; SMNDC1 (CORUM) [PMID 12226669]; SMU1 (CORUM) [PMID 12226669]; SNIP1 (IntAct) [PMID 14681455, 30765414, 31744343]; SNRNP200 (CORUM) [PMID 12226669]; SNRNP27 (CORUM) [PMID 12226669]; SNRNP40 (CORUM) [PMID 12226669].
HTATSF1 is in a complex with SNRNP70 (CORUM) [PMID 12226669]; SNRPA (CORUM) [PMID 12226669]; SNRPA1 (IntAct/CORUM) [PMID 12226669, 14681455, 30765414, 31744343]; SNRPB (IntAct/CORUM) [PMID 12226669, 14681455, 30765414, 31744343]; SNRPB2 (IntAct/CORUM) [PMID 12226669, 14681455, 30765414, 31744343]; SNRPC (CORUM) [PMID 12226669]; SNRPD1 (IntAct/CORUM) [PMID 12226669, 14681455, 30765414, 31744343]; SNRPD2 (IntAct/CORUM) [PMID 12226669, 14681455, 30765414, 31744343]; SNRPD3 (IntAct/CORUM) [PMID 12226669, 14681455, 30765414, 31744343]; SNRPE (IntAct/CORUM) [PMID 12226669, 14681455, 30765414, 31744343]; SNRPF (IntAct/CORUM) [PMID 12226669, 14681455, 30765414, 31744343]; SNRPG (IntAct/CORUM) [PMID 12226669, 14681455, 30765414, 31744343]; SNU13 (CORUM) [PMID 12226669]; SNW1 (CORUM) [PMID 12226669]; SPEN (CORUM) [PMID 12226669]; SRRM1 (CORUM) [PMID 12226669]; SRRM2 (CORUM) [PMID 12226669]; SRRT (CORUM) [PMID 12226669]; SRSF1 (CORUM) [PMID 12226669]; SRSF11 (CORUM) [PMID 12226669]; SRSF2 (CORUM) [PMID 12226669]; SRSF3 (CORUM) [PMID 12226669]; SRSF4 (CORUM) [PMID 12226669]; SRSF5 (CORUM) [PMID 12226669]; SRSF6 (CORUM) [PMID 12226669].
HTATSF1 is in a complex with SRSF7 (CORUM) [PMID 12226669]; SRSF9 (CORUM) [PMID 12226669]; SUPT5H (CORUM) [PMID 10393184]; SYF2 (CORUM) [PMID 12226669]; TCERG1 (CORUM) [PMID 12226669]; TFIP11 (CORUM) [PMID 12226669]; THOC1 (CORUM) [PMID 12226669]; THOC2 (CORUM) [PMID 12226669]; THOC3 (CORUM) [PMID 12226669]; THOC5 (CORUM) [PMID 12226669]; THOC6 (CORUM) [PMID 12226669]; THOC7 (CORUM) [PMID 12226669]; TRA2B (CORUM) [PMID 12226669]; TRIR (CORUM) [PMID 12226669]; TXNL4A (CORUM) [PMID 12226669]; U2AF1 (CORUM) [PMID 12226669]; U2AF2 (CORUM) [PMID 12226669]; U2SURP (CORUM) [PMID 12226669]; USP39 (CORUM) [PMID 12226669]; VIRMA (CORUM) [PMID 12226669]; WBP11 (CORUM) [PMID 12226669]; WTAP (CORUM) [PMID 12226669]; XAB2 (CORUM) [PMID 12226669]; ZNF207 (CORUM) [PMID 12226669].